regulation of transcription by RNA polymerase II
Xenopus tropicalis, Gene Ontology annotations

Any process that modulates the frequency, rate or extent of transcription mediated by RNA polymerase II.

Identifier: GO:0006357
Synonyms: regulation of transcription from Pol II promoter; regulation of transcription from RNA polymerase II promoter
Parent terms: is a regulation of DNA-templated transcription
Regulates: regulates transcription by RNA polymerase II
Child terms with annotated genes: negative regulation of transcription by RNA polymerase II (230); positive regulation of transcription by RNA polymerase II (314); regulation of transcription initiation by RNA polymerase II (6); regulation of snRNA transcription by RNA polymerase II (1)
Aspect: biological process
Further genes annotated only to more specific terms: 384
Evidence codes: IBA biological aspect of ancestor; IEA electronic annotation; ISS sequence or structural similarity

Genes annotated directly (1):
- rfx2 (regulatory factor X2): acts upstream of or within, ISS | involved in, IBA

Genes annotated directly: acts upstream of or within, IEA (66):
ccnt1, gata2, kti12, med18, stox2, lyl1, batf2, med22, supt3h, med11, rbl1, pou3f4, supt5h, tsc22d4, tef, nck2, nck1, tfcp2, scrt1, rbpj, ccnl2, ccnh, grhl2, ccnl1, ccnq,
irf5, LOC116408467, gata1, ctr9, dbp, tsc22d2, gata3, gata6, zfp91, elf2, tsc22d1, nrip1, ccnc, bcl11b, sra1, znf692, rbl2, tsc22d3, ccnt2, gata5, id2, ppard, med10, gata4, zfpm2,
med9, hlf, ascl1, ccnk, ascl2, stox1, med13, med12, rb1, med7, scrt2, taf4b, zfpm1, med19, med13l, taf4

Genes annotated directly: acts upstream of or within, IEA | involved in, IBA (111):
nhlh1, fev, pou3f2, fosl1, e2f8, etv3l, e2f4, zic3, cdx1, spi1, deaf1, zic2, arid3c, zic4, e2f1, e2f6, spdef, satb2, med8, hnf1a, atf3, erf, hinfp, spib, fli1,
zbtb46, nhlh2, epc2, nfe2l2, grhl3, e2f5, arid3a, elf5, pou3f3, nfe2l1, znf143, glis2, med26, tada2b, batf, glis1, elk1, znf653, pou3f1, grhl1, hesx1, irf2, tada2a, med4, ubp1,
bptf, hoxb1, ets1, med14, etv4, wt1, elf1, ehf, znf420, zbtb47, nr3c1, fosb, tfcp2l1, hoxd1, spic, glis3, elk3, med1l, tcf7, gli1, etv1, gli2, med6, med17, irf1,
fos, nobox, zfhx3, gabpa, erg, med20, etv6, elk4, cdx2, batf3, fosl2, etv3, zic5, arid3b, erfl, epc1, tal1, hnf1b, ets2, hoxa1, nfe2l3, elf3, e2f3, bcl11a, zfhx4,
yy1, gli3, etv2, satb1, tcf7l1, cdx4, tcf7l2, irf7, e2f7, nrf1, nfe2

Genes annotated directly: acts upstream of or within, ISS (6):
prkcb, elp3, smarcal1, ilf3, tfap2b, zyx

Genes annotated directly: involved in, IBA (940):
myf6, ankrd1, LOC100493797, nfia, zbtb18, hoxa5, LOC105947706, LOC116407564, csrnp3, LOC108647923, hoxb7, lmx1b.2, coe3l, LOC101732587, LOC100488377, LOC100486443, pias4, XB1001094, dlx2, sia2, hsf4, gbx2.2, znf554, nr6a1, e4f1,
znf208, trps1, znf250, hoxa11, mllt6, smad10, LOC101733582, mlxip, ebf3, nr4a1, LOC101735177, tcf4, LOC108644829, LOC100489897, rreb1, lef1, znf770, mrgbp, kat7, znf665l, XB5904899, tshz2, wdr5, znf16, pcgf6,
LOC108645141, med1, mixer, med23, LOC116407550, znf410, mxi1, znf609, zbed1, LOC116411046, zeb2, znf519, hoxa3, msc, rarb, phf14, soho1, gsc, zbtb9, tbx3, crx, stat4, twist1, npas3, nkx2-8,
or5ar6, bix1.2, LOC108644474, LOC116407631, tox3, LOC100492197, LOC105945434, fezf2, zbtb34, znf865, sp5, LOC101732837, LOC100496047, tfap4, LOC105947134, tlx3, LOC101730234, LOC101731011, bach2, rfx7, LOC100485943, hbp1, runx3, kdm3b, mitf,
zbtb37, zbtb35, mafb, foxi1, tfec, cdc5l, evx1, hand1, bix1, vgll3, isx, znf33a, irx5, hsf2, znf44, ventx1.2, LOC101732848, hoxd11, znf568, LOC100490272, foxp3, ctcf, rara, nfib, pou5f3.3,
prop1, smad6, creb3l4, smarcd1, XB5964270, rfx6, esrrgr, LOC116406487, LOC116407560, zbtb38, znf180, creb3l1, mix1, LOC101730715, mtdh, nr2f5, otx2, znf585b, sox6, dbx1, camta2, LOC108644830, ruvbl2, pou5f3.2, prrx1,
atf5, LOC100487103, pou2f3, LOC116408025, lhx5, nfyc, hsf2.2, tcf3, jade2, zbtb8a.2, foxi3.2, LOC100487471, arnt, pou5f3, LOC101732321, pax7, LOC116407061, myf5, foxa2, pdx1, rora, mamld1, hoxa9, tbxt, XB5970036,
hoxb8, vax1, foxc1, LOC100491613, LOC101732880, smad6.2, LOC108648782, klf5, nkx3-2, zfx, LOC105947079, eomes, znf276, phf8, LOC101731555, pax9, irx2, smarcd2, klf15, trerf1, ctbp2l, LOC101731620, hoxc13, hand2, LOC101732725,
LOC100489533, LOC101733825, LOC100494812, prdm14, klf17, LOC116411524, mesp2, LOC116407576, LOC116406440, rfx3, hic2, vegt, trhd, LOC108647836, LOC108644768, stat6, thap11, znf704, lhx1, tbl1xr1, tbx1, hivep2, rax2, csrnp2, znf630,
znf423, tbx6, vgll2, LOC108648856, tox4, hsf3, nr2f2, irf6, cebpg, tfe3, LOC105945439, dmrt2, LOC116411620, cebpa, brwd3, tnip3, creb1, sall4, smad1, egr3, mycl, LOC108644772, bmal2, rfx1, zfhx2,
bmal1, foxo1, zbtb39, irf3, runx1, dlx3, hoxd9, arid5b, sox13, LOC116408883, LOC108645569, shox, irf10, foxq1, ankrd2, znf182, foxj2, rorb, st18, ncoa7, zkscan8, klf4, tbxt.2, myt1, foxf2,
rfxap, LOC100498204, gbx2, LOC100488006, brpf3, meox2, hoxc11, pcbp2, smad9, med21, LOC100485340, cux1, emx1l, rcor1, znf451, znf81, mycn, tnip2, zhx3, lcorl, tada1, supt20h, vgll1, LOC100494833, klf2,
LOC101732639, LOC105945406, LOC101731727, LOC105947707, znf710, LOC100493456, zbtb43, pitx1, purg, sia4, bcl6, nkx2-1, LOC101735263, cxcl9, atf4, ptf1a, LOC105945140, med29, LOC116406872, LOC100337651, sp1, duxa, hoxd8, cep170, foxf1,
onecut1, zbtb10, zbtb5, foxd4l1.2, zfp90, LOC108645225, arnt2, LOC100485218, LOC108647919, lhx8, znf628, cic, ferd3l, LOC101731361, tfdp2, gcm2, nfic, LOC100487962, LOC105945546, klf8, hoxc3, prdm2, LOC100496553, znf644, mynn,
ikzf5, LOC108647837, LOC116411608, LOC116408024, zbtb25, foxp1, znf333, ventx1, arid1a, cbfb, lin9, zbtb22, zbtb2, men1, foxl2, znf639, sp2, cebpb, foxb2, tbx2, mlxipl, ebf2, zbtb14, zscan32l, LOC101732669,
actl6b, ovol2, pcgf5, klf12, LOC100493522, dmtf1, dach2, LOC100485697, ikzf2, LOC101731927, phf20, LOC116411068, LOC116411661, LOC105945182, LOC108644489, cebpe, crebrf, zeb1, purb, dlx1, phf20l1, LOC101731689, LOC108648851, LOC100487535, LOC100493966,
nrl, bach1, kdm2b, foxp4, LOC101732856, prdm16, LOC100487439, LOC116411615, eny2, esrra, atf6, LOC116411622, hoxd3, irf6.2, irf9, en2, LOC116411611, myt1l, LOC101730917, znf740, znf160, six3, dbx2, irf4, zbtb8b,
hhex, nkx6-1, mnat1, mxd3, tox2, LOC101732003, MGC146893, phip, not, znf281, LOC116407577, LOC101732793, LOC100485704, phf2, mkx, cc2d1b, pitx3, hoxa13, camta1, nkx1-1, LOC101734910, LOC101732149, LOC100494203, znf91, lmx1b,
znf782, pou6f2, LOC100487628, foxd3, atf7, kat6a, esx1, esr1, drgx, LOC108647920, LOC101732730, zbtb21, wiz, tshz3, lhx9, LOC101731242, cux2, foxd1, pou1f1, tcf24, foxi2, pax6, LOC100490531, ikzf3, nfya,
znf432, znf383, LOC101731488, phox2b, LOC101734370, hsf1, egr4, znf646, foxa4, pax5, zbtb33, lhx2, znf362, LOC105945436, LOC116411484, hmx2, LOC100491574, LOC100487959, stat2, actl6a, znf850, nkx2-6, otx1, LOC100490457, tlx2,
onecut3, fli1b, znf347, nkx2-3, LOC108647921, yeats2, pias2, znf341, hoxa2, pou4f2, znf395, LOC101732022, znf526, irf8, LOC100495895, nkx6-3, msl3, msx1, foxo4, foxl1, dmrta2, emx1, stat3, klf10, nkx2-2,
znf654, foxn1, nfyb, rai1, emx2, mapk7, LOC116406459, tox, LOC100486155, LOC101732741, LOC108644777, tbx4, LOC100493189, hoxb2, esrrb, kdm3a, LOC101732786, zbtb7b, LOC116407563, myod1, hoxa6, LOC101734390, klf15.2, arid4b, pitx2,
atf6b, znf71, ventx2, znf300, impa2, pura, tnip1, lhx6, creb3l3, pou4f3, prdm5, xlcgf26.1l, gtf2h2, mnt, LOC116407556, znf184, irf2bpl, sall1, zbtb49, sp7, csrnp1, LOC105945412, LOC116406478, LOC100498654, aire,
zfp2, LOC108648781, foxo3, foxj1, ovol3, creb3, LOC108645295, hoxc8, figla, LOC100495831, tbr1, foxd2, zfp1, rax, prdm1, sall3, znf853, LOC116407568, LOC100493847, LOC116411639, lhx4, LOC105945499, fbxl19, LOC101734139, maf,
barhl1, sim2, znf324b, LOC100497230, LOC100489188, hoxc6, lsm7, xicof6.1l, nkx2-4, fezf1, LOC100488817, zbtb6, LOC101733601, znf292, bbx, ahr, tead2, LOC101732603, zbtb1, spen, tead1, foxa1, gfi1, stat5b, zbtb20,
stat1, maff, LOC116407557, mxd4, tshz1, znf852, kdm7a, znf407, LOC101734247, LOC101735065, LOC101730373, brwd1, LOC101732550, irf2bp2, brpf1, npas4, klf9, atxn7l3, klf11, rfx4, hmx3, msx2, LOC116407624, nr5a1, mespa,
pou2f2, pou2f1, arid1b, LOC105945411, pax3, pax8, zbtb44, LOC101734722, LOC100497293, zbtb24, hnrnpk, mespb, LOC116410816, pou4f4, smad7, LOC101732212, atmin, foxe1, LOC108648775, nacc1, LOC100493338, LOC108644467, LOC108644780, onecut1.2, irx4,
zbtb12, myc, nr2c1, klf6, LOC116411617, dmrt1, hoxd10, morf4l1, foxj3, LOC100496074, fubp1, LOC101734449, zbtb11, usf2, LOC116407549, ruvbl1, tlx1, LOC100487768, foxn4, mga, tbx20, LOC100492569, jmjd1c, nkx6-2, hoxb3,
mllt10, LOC108644779, LOC101733858, pcbp1, atf5.2, klf13, rfx5, irx1, shox2, creb5, hivep1, six4, dach1, mecom, LOC101733844, gps2, LOC100492742, nkx1-2, clock, znf721, LOC100488129, znf367, tfeb, ovol1, usf1,
epas1, foxb1, znf883l, LOC101734939, LOC105945441, esrrg, nkx3-3, srebf1, LOC108648858, nr5a2, sall2, vsx2, foxj1.2, pou6f1, znf48, six2, LOC101730877, tfdp1, hopx, irx3, XB1017155, LOC105946211, zhx2, zbtb3, nupr1,
stat3.2, pcgf3, tbx18, hmx1, LOC116411536, arid4a, LOC105945435, smad4, LOC105947722, hoxb9, pax6l, ahrr, LOC100486951, znf268, mypop, tcf12, LOC116407565, tbx22, tbl1x, en1, hif1a, znf470, plag1, znf674, hoxc10,
dmrt3, kmt5a, med27, LOC100496561, sp9, LOC101732411, mtf1, zxdc, LOC116407553, arx, foxo6, zmiz1, foxe3, LOC100485062, LOC100491743, LOC108644510, lmx1a, znf384, LOC101730708, elf5l, znf148, zbtb40, zscan2, foxl3, LOC100498644,
ikzf1, LOC100498439, rrp1b, runx2, dlx5, mafa, npas2, LOC100487805, rarg, tbx15, LOC101731414, LOC116406477, LOC101731619, foxk2, gsc2, LOC116406489, LOC100488076, zbtb42, nacc2, ebf1, tbx21, six6, sp6, LOC105947729, LOC116411618,
tcf15, LOC100490559, LOC105947726, znf24l, nkx2-5, LOC116406510, hoxd13, ctbp1, LOC101730426, scx, prox1, zbtb45, nkx3-1, atf1, LOC100485051, LOC100493685, hivep3, lbx1, LOC100490952, LOC101733242, six1, zbtb8a, mlx, LOC100489238, LOC100492687,
hic1, zbtb17, msgn1, foxp2, znf236, znf397, daw1, rlf, tbx5, brd1, mideas, brd7, zbtb7c, LOC108644828, klf3, LOC100493787, nr3c2, LOC105945178, cebpd, brd9, znf329, carf, zmiz2, gcm1, LOC116407552,
foxd4l1, LOC105948311, pgr, dmrta1, slc2a4rg, LOC116407977, cc2d1a, egr1, homez, dmbx1, jade3, foxi3, zfat, barhl2, egr2, znf205, sia3, vezf1, alx4, nr4a3, LOC101731131, smarcb1, mxd1, LOC116407555, rorc,
sp110, onecut2, esr2, foxg1, wdr38, pasd1, pou4f1, jade1, LOC101733951, mafk, rcor2, aebp2, sp8, LOC108644827, hoxa7, LOC101732496, evx2, snai3, znf438, LOC101731420, LOC105945432, prrx2, sp5l, phox2a, zglp1,
sp3, LOC108648855, rcor3, nfix, LOC101735222, hoxb5, sim1, znf234, znf350, lhx3, LOC116411062, phf6, rorb.2, LOC101734025, ikzf4
